Compound: DABRAFENIB
Species: Homo sapiens
Database: Probes & Drugs

Targets (57):
- TGFBR1 (transforming growth factor beta receptor 1): biochemical pActivity 5.62; cellular pActivity 5.43
- NR1I2 (nuclear receptor subfamily 1 group I member 2): biochemical pActivity 7.07; cellular pActivity 7.06
- CDK17 (cyclin dependent kinase 17): biochemical pActivity 7.44
- TNK1 (tyrosine kinase non receptor 1): biochemical pActivity 7.18
- ABL2 (ABL proto-oncogene 2, non-receptor tyrosine kinase): biochemical pActivity 6.52
- CDK1 (cyclin dependent kinase 1): biochemical pActivity 6.44
- ERN2 (endoplasmic reticulum to nucleus signaling 2): biochemical pActivity 6.94
- NEK11 (NIMA related kinase 11): inhibitor
- SIK3 (SIK family kinase 3): biochemical pActivity 5.7
- RIPK1 (receptor interacting serine/threonine kinase 1): biochemical pActivity 4.27
- MET (MET proto-oncogene, receptor tyrosine kinase): biochemical pActivity 5.79
- RAF1 (Raf-1 proto-oncogene, serine/threonine kinase): inhibitor; biochemical pActivity 8.3; cellular pActivity 6.82
- TGFBR2 (transforming growth factor beta receptor 2): biochemical pActivity 5.6
- EPHB6 (EPH receptor B6): biochemical pActivity 6.38
- SIK2 (salt inducible kinase 2): biochemical pActivity 6.19
- CAMK4 (calcium/calmodulin dependent protein kinase IV): biochemical pActivity 5.64
- ABL1 (ABL proto-oncogene 1, non-receptor tyrosine kinase): biochemical pActivity 5.81
- EPHA1 (EPH receptor A1): biochemical pActivity 6.15
- MAP3K20 (mitogen-activated protein kinase kinase kinase 20): biochemical pActivity 6.74
- MAP3K11 (mitogen-activated protein kinase kinase kinase 11): biochemical pActivity 6.0
- YES1 (YES proto-oncogene 1, Src family tyrosine kinase): biochemical pActivity 5.89
- JAK2 (Janus kinase 2): biochemical pActivity 5.49
- MELK (maternal embryonic leucine zipper kinase): biochemical pActivity 5.74
- MAP2K5 (mitogen-activated protein kinase kinase 5): biochemical pActivity 5.64
- HCK (HCK proto-oncogene, Src family tyrosine kinase): biochemical pActivity 5.78
- ULK1 (unc-51 like autophagy activating kinase 1): biochemical pActivity 6.73
- FGR (FGR proto-oncogene, Src family tyrosine kinase): biochemical pActivity 5.81
- ULK3 (unc-51 like kinase 3): biochemical pActivity 5.83
- PRKD2 (protein kinase D2): biochemical pActivity 7.47
- NEK1 (NIMA related kinase 1): biochemical pActivity 6.32
- ACVR1B (activin A receptor type 1B): biochemical pActivity 6.22
- ERN1 (endoplasmic reticulum to nucleus signaling 1): biochemical pActivity 5.84
- FRK (fyn related Src family tyrosine kinase): biochemical pActivity 6.14
- LCK (LCK proto-oncogene, Src family tyrosine kinase): biochemical pActivity 6.11
- PLK4 (polo like kinase 4): biochemical pActivity 6.28
- NEK9 (NIMA related kinase 9): biochemical pActivity 7.28
- ARAF (A-Raf proto-oncogene, serine/threonine kinase): biochemical pActivity 7.33; cellular pActivity 7.58
- PRKD3 (protein kinase D3): biochemical pActivity 6.92
- EIF2AK1 (eukaryotic translation initiation factor 2 alpha kinase 1): biochemical pActivity 6.02
- LYN (LYN proto-oncogene, Src family tyrosine kinase): biochemical pActivity 5.87
- DSTYK (dual serine/threonine and tyrosine protein kinase): biochemical pActivity 4.53
- CDK5 (cyclin dependent kinase 5): biochemical pActivity 5.97
- CDK6 (cyclin dependent kinase 6): biochemical pActivity 6.5
- PTK6 (protein tyrosine kinase 6): biochemical pActivity 5.85
- CDK16 (cyclin dependent kinase 16): biochemical pActivity 7.89
- BRAF (B-Raf proto-oncogene, serine/threonine kinase): inhibitor; biochemical pActivity 8.49; cellular pActivity 8.16; drug target
- KRAS (KRas proto-oncogene, GTPase): cellular pActivity 5.23
- CSK (C-terminal Src kinase): biochemical pActivity 6.07
- CDK4 (cyclin dependent kinase 4): biochemical pActivity 6.9
- IRAK1 (interleukin 1 receptor associated kinase 1): biochemical pActivity 5.81
- RIPK3 (receptor interacting serine/threonine kinase 3): biochemical pActivity 7.62; cellular pActivity 6.6
- FYN (FYN proto-oncogene, Src family tyrosine kinase): biochemical pActivity 6.09
- LIMK2 (LIM domain kinase 2): biochemical pActivity 7.09
- LIMK1 (LIM domain kinase 1): inhibitor; biochemical pActivity 7.48
- CDK2 (cyclin dependent kinase 2): biochemical pActivity 7.72
- RIPK2 (receptor interacting serine/threonine kinase 2): biochemical pActivity 7.04
- SIK1 (salt inducible kinase 1): inhibitor
